Organism: Homo sapiens
Source: DISEASES (Jensen lab), knowledge channel; confidence from 1 to 5

Genes annotated directly: confidence 5, MedlinePlus (13):
- A2ML1 (alpha-2-macroglobulin like 1)
- BRAF (B-Raf proto-oncogene, serine/threonine kinase)
- KRAS (KRas proto-oncogene, GTPase)
- LZTR1 (leucine zipper like post translational regulator 1)
- MAP2K1 (mitogen-activated protein kinase kinase 1)
- NRAS (NRAS proto-oncogene, GTPase)
- PTPN11 (protein tyrosine phosphatase non-receptor type 11)
- RAF1 (Raf-1 proto-oncogene, serine/threonine kinase)
- RASA2 (RAS p21 protein activator 2)
- RIT1 (Ras like without CAAX 1)
- RRAS (RAS related)
- SOS1 (SOS Ras/Rac guanine nucleotide exchange factor 1)
- SOS2 (SOS Ras/Rho guanine nucleotide exchange factor 2)

Term: Noonan syndrome
A RASopathy that is characterized by mildly unusual facial features, short stature, heart defects, bleeding problems, skeletal malformations, and many other signs and symptoms.
Identifier: DOID:3490
Synonyms: familial Turner syndrome; female pseudo Turner syndrome; male Turner's syndrome; Male Turner Syndrome; Noonan's syndrome; Noonan Ehmke Syndrome
Parent terms: is a monogenic disease; is a RASopathy; is a congenital heart disease; is a connective tissue disease; is a Craniofacial Abnormalities
